# Biconcave vertebral bodies

Organism: Homo sapiens
Source: Human Phenotype Ontology gene annotations

Exaggerated concavity of the anterior or posterior surface of the vertebral body, i.e., the upper and lower vertebral endplates are hollowed inward.

Genes with this phenotype in their diseases (22):
- AIP (AHR interacting HSP90 co-chaperone): ACTH-secreting pituitary adenoma (OMIM:219090)
- CBS (cystathionine beta-synthase): classic homocystinuria (OMIM:236200)
- CCN2 (cellular communication network factor 2): spondyloepimetaphyseal dysplasia, Li-Shao-Li type (OMIM:621099, 2/2)
- COL1A1 (collagen type I alpha 1 chain): osteogenesis imperfecta type 3 (OMIM:259420)
- COL1A2 (collagen type I alpha 2 chain): osteogenesis imperfecta type 3 (OMIM:259420)
- COL2A1 (collagen type II alpha 1 chain): Spondylometaphyseal dysplasia, 'corner fracture' type (ORPHA:93315, occasional)
- FKBP10 (FKBP prolyl isomerase 10): osteogenesis imperfecta type 11 (OMIM:610968)
- FN1 (fibronectin 1): Spondylometaphyseal dysplasia, 'corner fracture' type (ORPHA:93315, occasional)
- GORAB (golgin, RAB6 interacting): Geroderma osteodysplastica (ORPHA:2078, very frequent); geroderma osteodysplasticum (OMIM:231070)
- IDUA (alpha-L-iduronidase): Hurler syndrome (OMIM:607014)
- IFITM5 (interferon induced transmembrane protein 5): osteogenesis imperfecta type 5 (OMIM:610967, 4/7)
- LRP5 (LDL receptor related protein 5): osteoporosis-pseudoglioma syndrome (OMIM:259770, 1/5)
- MBTPS2 (membrane bound transcription factor peptidase, site 2): osteogenesis imperfecta, type 19 (OMIM:301014, 1/1)
- NMNAT1 (nicotinamide nucleotide adenylyltransferase 1): spondyloepiphyseal dysplasia, sensorineural hearing loss, impaired intellectual development, and leber congenital amaurosis (OMIM:619260, 2/3)
- NOTCH2 (notch receptor 2): acroosteolysis dominant type (OMIM:102500); Hajdu-Cheney syndrome (ORPHA:955, frequent)
- NOTCH3 (notch receptor 3): lateral meningocele syndrome (OMIM:130720)
- PYCR1 (pyrroline-5-carboxylate reductase 1): Geroderma osteodysplastica (ORPHA:2078, very frequent)
- SERPINF1 (serpin family F member 1): osteogenesis imperfecta type 6 (OMIM:613982)
- TENT5A (terminal nucleotidyltransferase 5A): osteogenesis imperfecta, type 18 (OMIM:617952)
- TONSL (tonsoku like, DNA repair protein): SPONASTRIME dysplasia (ORPHA:93357, frequent); spondyloepimetaphyseal dysplasia, sponastrime type (OMIM:271510, 5/9)
- TRAPPC2 (trafficking protein particle complex subunit 2): Spondyloepiphyseal dysplasia tarda (ORPHA:93284, occasional)
- USP8 (ubiquitin specific peptidase 8): ACTH-secreting pituitary adenoma (OMIM:219090)

Further genes annotated to more specific terms (6):
DMRT2, GNPNAT1, ZBTB20, KIF22, NANS, ARSK

Identifier: HP:0004586
Synonyms: Biconcave 'codfish' vertebrae; Biconcave vertebrae; Codfish vertebrae; Fish vertebrae; Scalloping of vertebral bodies
Parent terms: is a Abnormal vertebral body morphology
Child terms with annotated genes: Biconcave flattened vertebrae (2); Posterior scalloping of vertebral bodies (6)
